Myeloid cells, Eye or Liver
Homo sapiens, singleCellBase

Subtypes: Monocytes/macrophages
Papers: Single-cell analysis reveals new evolutionary complexity in uveal melanoma
Tissue: Eye or Liver

Markers, PMID 31980621 (3):
- CD14 (CD14 molecule)
- CD68 (CD68 molecule)
- CD163 (CD163 molecule)
